hsa-miR-4510
Homo sapiens, Harmonizome dataset TargetScan Predicted Nonconserved microRNA Targets

Link: http://www.targetscan.org/cgi-bin/targetscan/vert_70/targetscan.cgi?mirg=hsa-miR-4510
Set type: microRNA
Association: target gene-microRNA associations predicted using nonconserved miRNA seed sequences
Measurement: association by computational motif search

Genes (729):
IFT172, FAM228B, SIGLEC1, TRIM16L, ARMC2, ARL6IP1, DAO, DHX40, PAICS, VTA1, IL2RG, AKAP13, GOLGA6L6, CDK20, KHNYN, TRIM16, RAB11FIP1, ATAT1, DUSP14, LINC02874, HERC1, NEIL2, GOLGA6L1, QKI, MMACHC,
ZNF407, APEX2, SETD1B, DCAF10, NABP2, ELMOD1, MX2, PHF5A, ZNF425, NDUFB8, APH1A, SYT9, MPP3, ZKSCAN5, ZNF583, MCTP1, MSH5, ENAH, LURAP1, PAK3, GMEB1, KCNF1, FFAR2, CTDNEP1, TMEM217,
DDX18, CDK1, RASSF1, FXN, CCBE1, SOWAHB, SLC2A3, TET3, UBQLN4, ZNF615, HSPA1L, GIMAP4, ZNF782, NEMP2, SSH1, PAPPA2, TBX3, GEN1, NOL4L, PARD3B, GJB3, HCAR1, PPM1F, NKX2-5, ATP6V1G2,
SMU1, ADM5, FGD1, LIG3, ADGRL2, ADGRG3, EZR, ALDH2, NAT14, THEM4, PATE3, PDE6B, RCC1, ZNF536, MPIG6B, NME9, MBOAT1, VXN, ZBTB45, CASP14, SPATA12, SLC2A14, ATP6V1B2, JCAD, OPN4,
GABRG2, SLC38A12, RBMS3, DEFB4A, ZMYND11, EPO, RNF31, BMERB1, DEFB4B, KLF5, RNASE1, PADI2, XPR1, SAA2, TARS2, KIF1A, CERS3, MORC4, FEV, LAMTOR4, FAM86C1P, ZFPL1, SECISBP2L, ARPC2, METTL15,
SELL, FGR, ELAPOR2, FNTA, STRADA, COQ8A, PYM1, FUT2, ALKBH1, ARPIN, KCNQ4, IFFO1, UBL4A, DCTN4, WNK1, AHNAK2, DIPK1B, KLHDC7B, SLC25A44, FOSL2, ABHD8, SP140L, BCL11A, SLC30A2, SHCBP1,
KLHL35, AFDN, KDELR2, KIAA0040, ASB8, ARHGDIG, TMEM95, ADAM30, SAE1, STARD5, PDYN, DVL3, THAP7, ARF1, NGEF, HMGCR, ENAM, FGF17, TRMT61A, FAM86B1, LAD1, LHX2, PLEK, KIAA0513, DUSP26,
PTPN7, SMIM43, ST3GAL2, CPLX2, CGN, PARD6A, VTI1A, ISLR, CCDC87, WFDC5, ALOXE3, LHFPL4, OSCAR, PRR29, EEF2KMT, ENTPD3, GORASP1, KIF24, MSI1, KIF9, HECTD3, FBXO46, FIGNL2, NCAPH2, ACP2,
SLC13A3, IQSEC1, MGAT3, TBC1D22B, TTLL6, ZNF780A, TMEM127, ADGRF2P, TULP3, BATF2, PTCD2, ZXDC, DDR1, ARPC4-TTLL3, LRCH4, MYCBP, KDM3A, SLC16A8, CYB5R5, LRRC2, HOXB4, SCAMP2, CD1C, MFNG, OTUD6A,
IKBKE, TAB1, STING1, BIRC6, PLEKHM1, TTC33, SIRT2, FANCF, EXOC2, CCDC86, ZNF774, NRGN, ADRB3, TMEM169, WWP2, SAMD9, THEMIS2, F2RL3, PODXL2, ZNF444, ZNF629, SRP72, KDM4D, TAC4, RNF170,
KCNK3, NUMBL, THBD, KIAA1328, UTP11, FAM50A, SEC14L1, RAD9A, ZSCAN32, SMIM24, PIANP, OSBPL7, KASH5, BAK1, SAMHD1, MSANTD1, CELSR1, ATP6V0D1, ZCCHC3, RBM19, SRCIN1, CHD7, CNOT6, DHTKD1, KRTAP4-7,
SMTNL2, TUBB, PCP4L1, ZNF286B, CACNG6, PSME3, SLC29A4, CHST15, SPAG6, LRRC25, NPR1, PRKACG, TTI1, P2RX6, PHF24, EPX, KCNE3, FKBP1A, IL1RN, B4GALT3, BPIFB2, POU2AF1, SYT3, ZNF582, JADE2,
DEFB118, ALDOB, CMPK2, PARG, AK9, DRG2, CLVS1, STX2, GJB7, SLC44A2, ZNF529, IFT22, SLC43A3, RBM42, CUL2, CKM, CACNA2D2, A1BG, MS4A15, CD84, SUPT4H1, RBM6, GCOM1, NAA50, FTO,
PRLR, KRTAP4-9, VASH1, FGF2, SFTPB, RFNG, KLK4, DLL4, TCTA, TMC8, OTUB1, ZNF449, TNFSF9, RPH3A, IL18R1, MPV17L2, POLR2M, POLR2A, ZNF286A, MICALL1, KLHDC10, ZNF662, PPP1R12B, PPP2R5A, NICN1,
MED29, HRH3, AKAP6, SWT1, PIGS, CEP170, NAB2, SPIC, USP28, CSDE1, FRY, GOLPH3L, CHTF8, HS6ST1, LRP1B, CSPG4, ULK3, NSF, TEF, MSN, MPPED1, PCSK9, PLEKHG7, CDH13, OTULIN,
SYT11, TTBK1, TIMM50, RAB37, KCNJ10, C5AR1, ESPN, CACNB1, CAMK1D, CADPS2, LPXN, KRTAP4-11, TGFBR2, IGF1R, PRR23B, NRBP2, SCARF2, SYNGR3, TNFRSF11A, SEC14L3, KRT222, IL32, TMEM68, ARHGAP29, MTSS1,
TLR9, PGAP6, PLD2, SLC25A24, SYN2, SLC9A8, SOX13, MARVELD1, CYGB, SLC19A3, RAPH1, KRTAP4-8, RIPK2, MARCHF3, BCKDHB, ADAMTS2, GNA11, HTR1F, SNX25, SLC25A53, BICD2, SELENOO, SIGLEC10, SPRYD7, ITGAL,
SEMA4G, CD58, HOXC6, ATP6V0E2, ADAM33, CCL8, SRF, EFNA5, BICDL1, SART1, WBP2, HMGB3, MAPRE2, BABAM2, PTPN18, QRSL1, KIR3DL3, KIF3C, KIR3DL2, CLIC2, XYLB, ALDH3B1, IL33R, CAPZA1, ADRA1A,
ANKRD40, KCND1, RYR2, KIR2DS5, PRMT2, DYTN, SALL2, ANKRD13B, STARD13, SORCS1, ADAMTSL2, CNGA2, GTF2H2C, LOC100507462, PIK3C2A, PIK3AP1, ZNF609, CACNB4, STARD9, CERS2, IL1RAP, SMARCC1, KIF1B, EPAS1, CD34,
CTSO, PTGES, KIR2DL3, KCNC1, CARM1, OTX1, SYDE1, NCOA7, BCL2L11, CSAD, LSS, RABL3, SYNJ2, WIPF2, KCNA3, VCF2, HTR4, APOOL, STAT6, PLPPR2, ADGRL3, AMACR, ETF1, FAAP100, KIR2DL1,
KIR2DL2, RASL12, PI4K2A, CENPP, SERPINA6, MRPL10, LINC02694, NCBP3, CYREN, KLK3, GLIS3, GLIS2, NKX2-8, SMIM14, CYP27A1, STX3, SLC16A4, SEC14L2, ARSA, PPP1R18, ACVRL1, ENOSF1, SLC45A2, KIR2DL5A, TNFSF13B,
FOXL2NB, MYBPHL, CNOT4, CSNK1G1, GINS1, KIR2DL5B, FADS2, ZNF385C, LYNX1, PXT1, LRRN4CL, NKAIN1, VAV3, NAGA, PUM1, PAX1, DLX6, RABGAP1, NEGR1, TRNT1, SUMO3, SDK1, IER2, KIF17, MXRA7,
SMAD7, KANSL1, CD276, ZFP30, ATXN7, TCF7L2, PAK6, UCHL5, DNAJB12, LRP8, UBTD2, SHE, UNC13A, CLSTN3, HADHA, ZNF492, GTF2E1, SCAMP5, CADM1, MICAL2, BCCIP, C19orf47, ZSCAN30, ASIC4, ANAPC11,
PA2G4, OST4, BBX, FRMD4A, TMEM237, GEMIN6, GCC1, BCL6B, FBXW8, TMED5, RFC1, NREP, VARS2, CNTD1, GTF2F1, ZHX1-C8orf76, ZNFX1, LRP5L, MYCL, DPH6, GATAD2B, IGSF11, NUMB, PCIF1, PFKFB2,
HUNK, KLRF1, PRPH, PPARD, SIX2, CAMKV, RNF10, ABCC3, SRD5A2, INHBC, ACOT11, ROBO4, SYNGR4, CD160, ITGA11, H1-0, PRICKLE3, IGSF8, MOXD1, SCARF1, GPAM, ZMYM4, NPY2R, ABHD15, CD86,
RELA, AXL, ZNF71, UBR4, ADRA1B, PIM1, LRATD2, CHST7, PPP1R13L, ACVR1, RNASE11, UBE3C, CDH23, MUC17, DHFR, GPC3, STAT5B, ZNF418, KIR3DL1, DTWD2, EXD2, HIP1, SEMA5B, ECPAS, PML,
RPH3AL, ATAD3C, SPTB, CENPS-CORT, MUL1, CORT, RAB21, AIFM3, TMEM18, SHISA5, UQCC1, MSX2, SUMO1, TCP11L1, DDAH2, DDX24, EOLA1, TMEM98, TRAF4, DDX46, TAP1, SULT1A3, KCTD16, KIF5A, IST1,
MPDU1, ATP6V1F, SULT1A4, FOXE3, OAS2, TKTL1, HMGXB3, AP5S1, PI15, NAPEPLD, SLMAP, ABCC4, UVSSA, CFL1, ZNF526, HUWE1, FAM111A, EHBP1, NDEL1, CYP26B1, ATP5MF-PTCD1, PABPC1L2A, PABPC1L2B, FZD2, WDFY2,
HID1, DISC1, ARHGEF6, DMKN, SNX17, VSIG10L, PIK3R2, ZNF641, IFITM10, TK2, NXF1, RANBP3, EFR3B, KDF1, AVPR2, ZCWPW1, FAM163B, OR11A1, C14orf93, NAIF1, GPATCH8, KAT14, PTCD1, HS3ST2, HTR2C,
FOXD4L3, PPP2R1B, CZIB, TATDN3
